Organism: Homo sapiens
Source: miEAA, miRTarBase mature

microRNAs (45):
- hsa-miR-7843-5p
- hsa-miR-6879-5p
- hsa-miR-3663-3p
- hsa-miR-4434
- hsa-miR-6891-5p
- hsa-miR-29b-3p
- hsa-miR-4763-3p
- hsa-miR-3150b-3p
- hsa-miR-3154
- hsa-miR-29a-3p
- hsa-miR-651-3p
- hsa-miR-4484
- hsa-miR-6876-5p
- hsa-miR-6165
- hsa-miR-29c-3p
- hsa-miR-6720-5p
- hsa-miR-3148
- hsa-miR-4784
- hsa-miR-4530
- hsa-miR-4632-5p
- hsa-miR-6512-3p
- hsa-miR-338-3p
- hsa-miR-7161-5p
- hsa-miR-6721-5p
- hsa-miR-320a-3p
- hsa-miR-6768-3p
- hsa-miR-765
- hsa-miR-4476
- hsa-miR-761
- hsa-miR-6735-5p
- hsa-miR-1-3p
- hsa-miR-4516
- hsa-miR-4533
- hsa-miR-5703
- hsa-miR-6770-5p
- hsa-miR-3619-5p
- hsa-miR-92a-3p
- hsa-miR-1207-5p
- hsa-miR-214-3p
- hsa-miR-873-5p
- hsa-miR-548u
- hsa-miR-548an
- hsa-miR-3173-3p
- hsa-miR-31-5p
- hsa-miR-4436b-3p

microRNA set: CDC42SE1
